# Microglial cell, Cerebellum

Organism: Mus musculus
Source: CellMarker 2.0
Tissue: Cerebellum
Condition: normal

Marker genes (2):
- Vim (vimentin): experiment (PMID 30923225)
- Ctsd (cathepsin D): experiment (PMID 30923225)

Cell Ontology: CL:0000129
Papers: Slide-seq: A Scalable Technology for Measuring Genome-Wide Expression at High Spatial Resolution. Science (New York, N.Y.) 2019 (PMID 30923225)
